# vasculogenic impotence

Organism: Mus musculus
Source: Alliance of Genome Resources disease annotations
Evidence codes: IEA electronic annotation

An impotence that is characterized by an inability to achieve and maintain an erection due to defects in the arterial blood flow to the penis or a defect in venous occlusive function allowing blood drainage from the erectile tissue.

Associated genes (4):
- Tgfbr2 (transforming growth factor, beta receptor II): marker via orthology, IEA based on TGFBR2 (Hsa)
- Apod (apolipoprotein D): marker via orthology, IEA based on Apod (Rno)
- Angpt2 (angiopoietin 2): marker via orthology, IEA based on Angpt2 (Rno)
- Pde5a (phosphodiesterase 5A, cGMP-specific): implicated via orthology, IEA based on Pde5a (Rno)

Identifier: DOID:4762
Synonyms: arteriogenic impotence; Penile Venous Leakage; venogenic impotence
Parent terms: is a impotence
